Transcription factor: PITX1 (paired like homeodomain 1)
Species: Homo sapiens
Database: TFLink, small-scale evidence

Targets (19):
- DUX4 (double homeobox 4): inferred by curator [TRRUST]; PMID 23206257, 29087512
- FSHB (follicle stimulating hormone subunit beta): inferred by curator [TFactS_via_DoRothea, TRRUST]; PMID 18339718, 29087512, 22761861
- GATD3 (glutamine amidotransferase class 1 domain containing 3): inferred by curator [TRRUST]; PMID 29087512, 21425961
- GNRH1 (gonadotropin releasing hormone 1): inferred by curator [TRRUST]; PMID 19106114, 29087512
- HES1 (hes family bHLH transcription factor 1): inferred by curator [TRRUST]; PMID 29087512, 21425961
- IFNA1 (interferon alpha 1): inferred by curator [TRRUST]; PMID 12242290, 29087512
- IFNA1;IFNA13: inferred by curator [TRRUST]; PMID 12242290, 29087512
- IRF2 (interferon regulatory factor 2): inferred by curator [TRRUST]; PMID 12242290, 29087512
- IRF7 (interferon regulatory factor 7): inferred by curator [TRRUST]; PMID 12242290, 29087512
- JUN (Jun proto-oncogene, AP-1 transcription factor subunit): inferred by curator [TRRUST]; PMID 29087512, 21425961
- LHB (luteinizing hormone subunit beta): inferred by curator [TRRUST]; PMID 19106114, 29087512
- NKX3-1 (NK3 homeobox 1): inferred by curator [TRRUST]; PMID 29087512, 21425961
- PBX1 (PBX homeobox 1): inferred by curator [TRRUST]; PMID 16879162, 29087512
- PRL (prolactin): inferred by curator [TRRUST]; PMID 16879162, 29087512
- RUNX1 (RUNX family transcription factor 1): inferred by curator [TRRUST]; PMID 29087512, 21425961
- RUNX2 (RUNX family transcription factor 2): inferred by curator [TRRUST]; PMID 29087512, 21425961
- TBX4 (T-box transcription factor 4): inferred by curator [TRRUST]; PMID 29087512, 20598276
- TERT (telomerase reverse transcriptase): inferred by curator [TRRUST]; PMID 29087512, 21300782
- TRIB2 (tribbles pseudokinase 2): inferred by curator [TRRUST]; PMID 29087512, 21425961
